congenital nonprogressive movement disorder with ataxia and eye movement abnormalities
Homo sapiens, Rat Genome Database disease ontology annotations

A syndrome characterized by infantile hypotonia, delayed walking with an ataxic or unsteady gait, speech articulation difficulties, and ptosis, strabismus, or gaze palsies that has material basis in heterozygous mutation in the ESRRG gene on chromosome 1q41.

Identifier: DOID:0070790
Synonyms: CONMAE
Parent terms: is a autosomal dominant disease; is a syndrome
Evidence codes: IAGP association of genotype and phenotype

Genes annotated directly (1):
- ESRRG (estrogen related receptor gamma): IAGP from OMIM; IAGP from ClinVar PMID:25741868
